regulation of mast cell degranulation
Rattus norvegicus, Gene Ontology annotations

Any process that modulates the frequency, rate, or extent of mast cell degranulation.

Identifier: GO:0043304
Synonyms: regulation of mast cell granule exocytosis
Parent terms: is a regulation of myeloid leukocyte mediated immunity; is a regulation of leukocyte degranulation
Regulates: regulates mast cell degranulation
Child terms with annotated genes: negative regulation of mast cell degranulation (7); positive regulation of mast cell degranulation (24)
Aspect: biological process
Evidence codes: IBA biological aspect of ancestor; IDA direct assay; IEA electronic annotation; IMP mutant phenotype; ISO sequence orthology; ISS sequence or structural similarity

Genes annotated directly (7):
- Stxbp2 (syntaxin binding protein 2): involved in, IMP PMID:12482918
- Ferry3 (FERRY endosomal RAB5 effector complex subunit 3): involved in, IDA PMID:25122211; IBA
- Lyn (LYN proto-oncogene, Src family tyrosine kinase): involved in, ISS; ISO
- Rac2 (Rac family small GTPase 2): involved in, IEA; ISO
- Pdpk1 (3-phosphoinositide dependent protein kinase-1): involved in, ISO
- Unc13d (unc-13 homolog D): involved in, ISO
- Fes (FES proto-oncogene, tyrosine kinase): involved in, IEA; ISO

Further genes annotated to more specific terms (30):
Adora2b Adora3 Cd300a Cd84 Crhr1 ENSRNOG00000070986 Fcer1a Fcer1g Fgr Foxf1 Gab2 Gata1 Gata2 Hmox1 Il13 Il13ra2 Il4 Il4r Lgals5 Ms4a2 Pla2g3 Pld2 Rabgef1 Snx4 Sphk2
Stxbp1 Syk Tac1 Vamp7 Vamp8
